# folic acid-containing compound biosynthetic process

Organism: Homo sapiens
Source: Gene Ontology annotations
Aspect: biological process
Evidence codes: IBA biological aspect of ancestor; IEA electronic annotation

The chemical reactions and pathways resulting in the formation of folic acid and its derivatives.

Genes annotated directly (2):
- FPGS (folylpolyglutamate synthase): involved in, IEA
- MTHFS (methenyltetrahydrofolate synthetase): involved in, IBA

Further genes annotated to more specific terms (15):
- ALDH1L1 (aldehyde dehydrogenase 1 family member L1)
- ATIC (5-aminoimidazole-4-carboxamide ribonucleotide formyltransferase/IMP cyclohydrolase)
- DHFR (dihydrofolate reductase)
- DHFR2 (dihydrofolate reductase 2)
- FOLR1 (folate receptor alpha)
- GCH1 (GTP cyclohydrolase 1)
- MTHFD1 (methylenetetrahydrofolate dehydrogenase, cyclohydrolase and formyltetrahydrofolate synthetase 1)
- MTHFD1L (methylenetetrahydrofolate dehydrogenase (NADP+ dependent) 1 like)
- MTHFD2 (methylenetetrahydrofolate dehydrogenase (NADP+ dependent) 2, methenyltetrahydrofolate cyclohydrolase)
- MTHFD2L (methylenetetrahydrofolate dehydrogenase (NADP+ dependent) 2 like)
- MTHFR (methylenetetrahydrofolate reductase)
- SHMT1 (serine hydroxymethyltransferase 1)
- SHMT2 (serine hydroxymethyltransferase 2)
- SLC46A1 (solute carrier family 46 member 1)
- TYMS (thymidylate synthetase)

Identifier: GO:0009396
Synonyms: folate and derivative biosynthesis; folate and derivative biosynthetic process; folate-containing compound biosynthesis; folate-containing compound biosynthetic process; folic acid and derivative biosynthesis; folic acid and derivative biosynthetic process
Parent terms: is a folic acid-containing compound metabolic process; is a modified amino acid biosynthetic process; is a pteridine-containing compound biosynthetic process
Child terms with annotated genes: tetrahydrofolate biosynthetic process (16); tetrahydrofolylpolyglutamate biosynthetic process (1)
